positive regulation of T-helper 17 type immune response
Sus scrofa, Gene Ontology annotations

Any process that activates or increases the frequency, rate or extent of T-helper 17 type immune response.

Identifier: GO:2000318
Synonyms: positive regulation of Th17 immune response
Parent terms: is a positive regulation of adaptive immune response based on somatic recombination of immune receptors built from immunoglobulin superfamily domains; is a regulation of T-helper 17 type immune response
Regulates: positively regulates T-helper 17 type immune response
Child terms with annotated genes: positive regulation of T-helper 17 cell differentiation (5)
Aspect: biological process
Evidence codes: IEA electronic annotation

Genes annotated directly (2):
- IL23A (interleukin 23 subunit alpha): involved in, IEA
- PRKCQ (protein kinase C theta): involved in, IEA

Further genes annotated to more specific terms (4):
BRD2, EP300, MALT1, NFKBIZ
